Relations of Homo sapiens HSDL2 in MSigDB transcription factor motif sets, through Pathway Commons

HSDL2 has its expression controlled by NRF1; SP1; STAT5A.